RNA polymerase III preinitiation complex assembly
Macaca mulatta, Gene Ontology annotations

The formation of a large multiprotein-DNA complex that self-assembles on a tRNA gene through the sequential recruitment of the general initiation factors that compose the preinitiation complex (PIC), (which includes BDP1, BRF1, TBP, TFIIIC in human). The PIC engages RNA polymerase III on its DNA template strand and sparks polymerization of the first few RNA nucleotides.

Identifier: GO:0070898
Synonyms: RNA polymerase III transcription PIC biosynthesis; RNA polymerase III transcription PIC formation; RNA polymerase III transcriptional preinitiation complex assembly; RNA polymerase III transcriptional preinitiation complex formation
Parent terms: is a transcription preinitiation complex assembly; part of transcription initiation at RNA polymerase III promoter
Aspect: biological process
Evidence codes: IBA biological aspect of ancestor

Genes annotated directly (1):
- BDP1 (B double prime 1, subunit of RNA polymerase III transcription initiation factor IIIB): involved in, IBA
